Phenotypes WormBase 2018
Organism: Caenorhabditis elegans
Source: WormEnrichr
Each entry lists genes associated with a phenotype.

hda-1, set-1, dpy-27, cbp-1, sdc-2, sir-2.1, cra-1 (protein acetylation variant WBPhenotype:0001917)
cdc-48.1, ufd-1, cdc-48.2, icd-1, pyr-1 (gut granules enlarged WBPhenotype:0001919)
wrm-1, lit-1, pop-1, hlh-1, sys-1 (excess coelomocytes WBPhenotype:0001913)
mex-6, mex-5, pop-1, mex-1, spn-4 (mRNA expression ectopic WBPhenotype:0001915)
cki-2, elpc-2, cye-1, cdk-2, hasp-2 (supernumerary centrosomes WBPhenotype:0002002)
par-5, F49C12.12, M117.3, ifo-1, hpo-34, F25H2.4, lpin-1 (golgi apparatus localization variant WBPhenotype:0002102)
F49C12.12, ifo-1, hpo-34, F25H2.4, lpin-1 (endoplasmic reticulum localization variant WBPhenotype:0002101)
arx-3, mig-5, gsk-3, cdc-42, mom-5, arx-2, dsh-2, mom-2 (body axis development variant WBPhenotype:0000578)
acs-1, sptl-1, fat-6, lpin-1, cyp-29A2 (fat associated body size decreased WBPhenotype:0002279)
